# vestibulocochlear nerve

Organism: Mus musculus
Source: Alliance of Genome Resources curated wild-type expression
Aspect: anatomical structure

Genes expressed here (11):
- Cntn2 (contactin 2): (TS23, immunohistochemistry) PMID:8089271
- Epha5 (Eph receptor A5): (TS23, knock-in reporter) PMID:19326470; (TS21, knock-in reporter) PMID:19326470
- Plp1 (proteolipid protein (myelin) 1): (TS20, RNA in situ) PMID:7869079
- Vhl (von Hippel-Lindau tumor suppressor): (TS24, RNA in situ) PMID:8521303
- Dnajb5 (DnaJ heat shock protein family (Hsp40) member B5): (TS23, RNA in situ) PMID:21267068
- Nhlh2 (nescient helix loop helix 2): (TS26, knock-in reporter) PMID:17004922
- Slc12a2 (solute carrier family 12, member 2): (TS26, RNA in situ) PMID:11287208
- Bmp6 (bone morphogenetic protein 6): (TS23, immunohistochemistry) PMID:8421061
- Zdhhc2 (zinc finger, DHHC domain containing 2): (TS23, RNA in situ) PMID:21267068
- Lypd1 (Ly6/Plaur domain containing 1): (TS23, RNA in situ) PMID:21267068
- Ptprg (protein tyrosine phosphatase receptor type G): (TS22, knock-in reporter) PMID:16782895

Further genes annotated to more specific terms (16):
Aldh1a3, Aqp2, Btd, Calb2, Ccdc50, Chd7, Grap, Meis2, Mycn, Nefh, Nefm, Panx2, Plxna1, Rara, Sox10, Tubb3

Identifier: EMAPA:17801
Parent terms: is a cranial nerve
Child terms with annotated genes: vestibulocochlear nerve cochlear component (15); vestibulocochlear nerve vestibular component (3)
